Organism: Homo sapiens
Source: KEA3, PhosphoNetworks.rawKSI library
Content: substrates found on protein microarrays (PhosphoNetworks)

Substrates (98):
IFI27 ZNF410 ZYX ZCCHC8 ZNF496 CAMKK1 VAMP3 L3MBTL3 DHX32 EZH1 TRIM24 PINX1 DDX39A RSBN1 PUM1 NFATC4 CSNK1G2 MXD1 TAF6 NUP133 FOXP4 ZRANB2 ETS1 COPS6 EXOSC7
PDS5A UBXN1 DDX50 CD99L2 CSRP1 MBNL3 GPBP1L1 ZSCAN20 PRKD2 SMARCAD1 ETV7 ZDHHC11 PPP2R1A NOL7 MLX MAGEA12 SARS1 SMAD4 THOC1 RAD51 SSBP4 CSRP3 OTUD7B RPA2 LIG1
RBM46 OLIG1 CHGB WDR45B MAGEA9 PGM1 ERCC6L FOXN3 NEUROD1 PRPF3 NUP107 FGR EXOSC3 CTTN MDM4 RPS6KA2 PPP2R1B RELL2 MYRF RET LAS1L MTA1 MAP4K5 TERF2IP HIRIP3
DNAJB2 NRIP2 EIF4B RBM17 CRY1 POGK MAPK12 DSE MDFI PER1 KLHL25 AURKC UHMK1 ZSCAN18 ARHGAP20 NOC2L KLHDC4 STK16 SSBP3 MATR3 ABI2 OLIG3 PPP1R13L

Kinase: STK4 (serine/threonine kinase 4)
